TAMSULOSIN HYDROCHLORIDE
Homo sapiens, DSigDB

Evidence: text mining of abstracts

Genes named with it (6):
- DDR2 (discoidin domain receptor tyrosine kinase 2): PMID 24419925, 22510238, 20184577, 24085230, 22921287, 22924980
- ABAT (4-aminobutyrate aminotransferase): PMID 24755125, 21453351, 23252453, 20335078, 23789376
- GCK (glucokinase): PMID 22425127, 23766833, 22379587, 25010301, 23375910, 21785445
- SRD5A1 (steroid 5 alpha-reductase 1): PMID 22923974, 23826050, 21933326, 23589750, 24127818, 24466398
- BBS9 (Bardet-Biedl syndrome 9): PMID 24826033, 22475517, 21969754, 23743242, 21134856
- PLXNA3 (plexin A3): PMID 21516496, 21855934, 23834829, 21785445, 24972947
